Organism: Homo sapiens
Source: ChEA3, ARCHS4 co-expression library
Content: the 300 genes whose expression follows the factor's most closely across public RNA-seq samples

Co-expressed genes (300):
CHST5, VCP, PPIC, HOXC11, FOXA1, KRT8, KRT80, KRT18, ATG10, SACK1H, ESRP2, ACTN4, HOXC10, G6PD, FKBP4, SMARCD2, BCL9L, HDGF, SLC25A10, AKT2, IRAK1, EIF4G1, RHOD, GIPC1, GATA3,
HSPB1, CYB561, AP1S1, CLPTM1L, SPTSSB, PAF1, GRHL2, JPT2, U2AF2, ZNF217, AKT1, EIF3B, MYBL2, TRIM37, CERS2, ADAM15, NACC1, CENPB, JUP, RPS16, NHSL3, PAK4, FBL, LRRC59, DAG1,
MAZ, SLC2A4RG, SCRIB, PTPA, PIEZO1, SAPCD2, HOXC12, TRAF7, ZNF703, ZNF598, AKT1S1, SF3B4, EPN3, SPDEF, RAB1B, RPL8, SAMD4B, IPO4, CSDE1, CDH1, KRT19, ANKRD52, SLC4A2, BCAS3, TRIP13,
PRPF19, TRIM28, SLC7A5, FOXM1, PPM1D, INHBB, XBP1, PKP3, DYNC2I2, PSMD6, NME2, HNRNPAB, APH1A, HR, NLRX1, SUPT5H, CLUH, CCT3, STARD10, RACGAP1, IGSF3, CDC42BPG, GANAB, PCNX3, RARG,
RAD23B, AHCY, NOC2L, CANT1, PSMC4, ZNF512B, RPS6KB1, WDR5, INTS1, VANGL1, ALYREF, SEMA3F, UBE2S, AP1M2, EEF1A2, USP32, MYO1C, CEP55, SLC39A1, RECQL4, MYOF, PPP1R14B, MRPS34, BLTP2, CLTC,
STC2, MRPL12, ZNF768, CNOT12, PKM, PACSIN3, CORO1B, PIP5K1A, CBX4, TRAP1, E2F1, RBBP8NL, SSH3, EIF5A, SEMA3C, TIMM50, STIP1, EPHB4, ANLN, MAGEA6, CCT5, PKMYT1, EXPH5, CACNG4, NSUN2,
ZNF664, PES1, HNRNPL, INPPL1, ADRM1, FOXC1, S100A16, SLC52A2, GNB2, TPX2, SREBF1, EIF3C, INCENP, SLC1A5, PRMT6, UBE2M, PHB1, LRATD2, PSMD3, IARS2, GCN1, PRRC2A, H2AX, VARS1, PA2G4,
ERF, PTPRF, COX7A2P2, FAM120A, YKT6, ENTR1, JAG2, IPO7, CCDC85C, HNRNPUL1, TSSK5P, LMNB2, MYBBP1A, ATAD2, BOP1, SEC16A, DDX54, GNPNAT1, RPS2, UBQLN4, SSRP1, TK1, CAPNS1, UBA1, MSX2,
ENSA, PSMD2, TFAP2A, MLPH, PHLDA3, TMEM132A, ZFP91, UBE2Z, DARS2, FTSJ3, RPS2P5, NCOA3, RAB25, PLEKHG2, GSE1, ZBTB42, ARF3, CDCA5, CDK16, TSPAN15, ATAD3A, RPS6KA4, USP5, CELSR2, DLX4,
GTF3C1, SLC27A4, PYCR1, PRKCSH, ESR1, PPIA, TUBB4B, MTA2, NRAS, RANGAP1, SMG5, TRIP6, TFAP2C, BAIAP2L1, LAMA5, MYL6B, RNF40, SPR, LLGL2, LRFN4, C1QBP, IQGAP3, EEF2, PRELID1, LSR,
HACD2, KIFC1, KLK5, TNFRSF12A, BMP7, ICMT, GJD3, SF3B3, LARP1, CBX8, PGAM5, PPDPF, SRM, RCC1, IRX5, GPR107, DNAAF5, BAX, ZMYND19, TUFM, PERP, AJUBA, AARS1, MDH2, TAOK2,
SENP3, GALNT2, WWC1, CCT6A, BRIP1, KCTD3, MICALL1, RPL7A, PAQR4, CYC1, HDLBP, SF3B2, RAI1, DKK1, TTLL12, SH3GLB2, RPUSD1, ALDH3B2, SEC61A1, RNF187, PLXNB2, DCLRE1B, RAC1, MTA1, ERGIC1

Transcription factor: HOXC13 (homeobox C13)
